# GO0034379 very low density lipoprotein particle assembly

Organism: Mus musculus
Source: miEAA, miRWalk GO mature

microRNAs (6):
mmu-miR-122-5p mmu-miR-149-5p mmu-miR-24-3p mmu-miR-340-5p mmu-miR-7b-5p mmu-miR-9-5p
